Organism: Homo sapiens
Source: ChEA3 tissue library, retina
Content: genes co-expressed with the factor in samples of this tissue

Co-expressed genes (300):
SECISBP2, NR2C2, MRPS31P5, PRPF3, PAPOLG, ALK, MLLT10, ZNF767P, FAM117B, SRSF12, ZNF140, ZNF605, IQCB1, YEATS2, MARCHF8, TRMT10B, KANSL3, CBR4, LRCH3, GPATCH2L, DDHD2, FAM184A, OSGEP, GLCCI1, NBPF12,
FBXO42, ZBTB40, SETD5, WDR19, CCT6A3P, FARP2, OTUD3, RBM6, EFCAB7, RBBP4, TUT4, FNBP4, UBXN7, NSUN6, ATM, IL18BP, AGAP4, PCF11, PMS1, USP49, KDM3A, PELI1, SRRM4, WDR27, JMY,
RBM33, RASGEF1B, TRIM33, PBX1, EPC1, RSRC2, ZNF789, RCOR3, C9orf72, RIMBP2, CCNT2, DMTF1, EMSY, DZIP3, KLHL23, CNOT2, ING5, ATF7IP, ZKSCAN7, CLK4, TMEM132B, NIPBL, NR2C1, PTBP2, CEP95,
ELAPOR2, SNRNP200, ZFP37, RP11-496H1.1, NAIP, BACH2, INTS8, USP48, ZMYM2, PTCD2, MMD2, SEMA6D, ZNF250, CTAGE3P, MYSM1, MASP2, ZNF195, S100PBP, TRMT13, PPIEL, ZMYM6, TM2D3, YTHDC1, ZNF197, MTF2,
BCLAF1, KIAA1958, C2orf68, KANSL2, ZNF488, KANSL1L, INTS4, KHDC4, WASH5P, PAN2, MED28, ZNF397, UBN2, FBXO11, NAA16, DCP1A, MPPED2, ZNF713, ZCCHC8, ZBTB26, LATS1, RCBTB1, QTMAN, PRKAB2, CNTRL,
NVL, PPP1R21, ZKSCAN8, TTC21A, DCTN4, CXXC4, GDPD1, POGZ, SF3B1, SREK1, FNTA, SLC25A27, MDM4, EPHA10, AC024937.6, KMT5B, MRPS18AP1, CEP85, TTLL7, PNISR, USP42, ZC3H14, INHBB, KMT2E, MARCHF6,
STARD9, ZSCAN21, GON4L, RBM48, RP4-777O23.3, CCNL1, MATR3, ZNF655, DCAF1, RBM5, NSD3, ZSCAN26, MPHOSPH8, MTERF4, GTF2I, ZNG1A, PRPF38A, U2SURP, SENP7, PSPC1, TRIM9, DCAF16, DCAF8, BICD1, MSL2,
TCERG1, DHX36, LMBR1L, EML4, TADA1, RNF214, UBXN2B, UBR5, CLK1, CCDC60, ARMC8, MRPS25, CFAP44, N4BP2L2, SNRPFP2, TRIM52, RNPC3, ZNF852, FLVCR1, HIP1, TNKS, ZNF354A, YTHDC2, RAB2B, KPNA1,
ZNF721, USP6NL, AASDH, IQCC, LDLRAD3, LEMD1, ODR4, MRLN, NKTR, ZNG1B, ZFP62, ANKHD1, MTERF2, PCNX4, CRACD, NUP160, MED17, SPICE1, PTCD3, SEC61A2, PRR3, CLEC4F, AC125232.1, TSTD2, TARBP1,
MTX3, NDUFAF6, NEK3, GPHRB, PMS2CL, ZNF10, CROCCP3, VPS54, SCYL3, ZNF84, LONRF1, CELF1, DIP2B, ZNF22, AGO1, RP11-295P9.13, OGA, ZFYVE16, ZSCAN12, POLR1HASP, RP11-848G14.2, CCDC174, TMEM161B, ZNF318, SCN3B,
GPR84, SETDB1, NFXL1, FUBP1, STRBP, CCNG2, ZSCAN9, GTF2IRD2B, DOCK8, NDUFAF7, AGO4, TYW5, TUBE1, PARP6, MON2, SUPT20H, ZNG1F, CCDC138, TSC1, RP4-635E18.9, ZSCAN25, SCRN3, CELSR3, ZNF3, TRIM24,
PDE7A, CASP9, WDR33, C2CD5, DICER1, PRPF39, SNAPC3, AGAP6, SUPT3H, RBM8A, CHRNB4, ZNF141, RP11-1305N21.3, USPL1, RRN3P1, E2F5, WDR48, NAA25, RP11-267M23.6, PEX1, PUM2, LYSMD1, RBM26, ZMYM5, LRIG2

Transcription factor: ZNF589 (zinc finger protein 589)
